Organism: Homo sapiens
Source: DSigDB
Evidence: text mining of abstracts

Genes named with it (17):
- ABCG2 (ATP binding cassette subfamily G member 2 (JR blood group)): PMID 20972558, 23711386, 23447478, 22784880, 22784880
- ACR (acrosin): PMID 23918169, 22763150, 21794790, 20082236, 23223695, 24193188
- AHR (aryl hydrocarbon receptor): PMID 22242167, 23100028, 20957046, 22815870, 22879383, 25011475
- ALB (albumin): PMID 20650041, 22243699, 23726631, 22371643, 20648003
- CD4 (CD4 molecule): PMID 22057872, 20689824, 20130738, 22563027, 24677872
- CYP2C8 (cytochrome P450 family 2 subfamily C member 8): PMID 23447478, 22879383, 22879383, 22784880, 22784880, 22784880
- DHODH (dihydroorotate dehydrogenase (quinone)): PMID 21109332, 22966891, 21355448, 21686163, 23682862, 20413687
- EREG (epiregulin): PMID 22639744, 24164840, 21803751, 21174621, 20412708, 24677820
- IL27 (interleukin 27): PMID 24432685, 23626769, 23334376, 24123677, 22749778
- IL4 (interleukin 4): PMID 22414257, 20506498, 20506498, 22563027, 24708771, 22072733
- IL6 (interleukin 6): PMID 24432685, 24432685, 20398005, 22245957, 22870474, 23114585
- MMP9 (matrix metallopeptidase 9): PMID 24124747, 24124747, 21871883, 22749778, 25011475
- MTR (5-methyltetrahydrofolate-homocysteine methyltransferase): PMID 23682862, 21157651, 21367665, 23944378, 23695001, 22052286
- MTX1 (metaxin 1): PMID 24489150, 21794790, 20082236, 24387970, 21044434, 24677947
- NFKB2 (nuclear factor kappa B subunit 2): PMID 19912216, 21845515, 22243699, 19770782, 22749778
- PITX1 (paired like homeodomain 1): PMID 22639744, 21803751, 23968502, 24106691, 20412708, 24677820
- TNF (tumor necrosis factor): PMID 22389919, 23024081, 21904814, 22370803, 20190998, 20191470

Compound: leflunomide
